microRNA set: CYTH3
Species: Homo sapiens
Database: miEAA, miRTarBase mature

microRNAs (11):
hsa-miR-34a-5p, hsa-miR-449b-5p, hsa-miR-1281, hsa-miR-335-5p, hsa-miR-891a-3p, hsa-miR-34c-5p, hsa-miR-6778-3p, hsa-miR-449a, hsa-miR-3688-5p, hsa-miR-320a-3p, hsa-miR-548au-3p
